Organism: Saccharomyces cerevisiae S288C
Source: Gene Ontology annotations
Aspect: biological process
Evidence codes: IBA biological aspect of ancestor; IEA electronic annotation; IMP mutant phenotype; TAS traceable author statement

Genes annotated directly (3):
- ADE2 (phosphoribosylaminoimidazole carboxylase ADE2): involved in, IMP PMID:8939809; IBA; IEA
- ADE57 (bifunctional aminoimidazole ribotide synthase/glycinamide ribotide synthase): involved in, TAS PMID:9148957
- ADO1 (adenosine kinase): involved in, IMP PMID:11223943; IBA

Further genes annotated to more specific terms (13):
- APT2 (adenine phosphoribosyltransferase APT2)
- ADE3 (trifunctional formate-tetrahydrofolate ligase/methenyltetrahydrofolate cyclohydrolase/methylenetetrahydrofolate dehydrogenase ADE3)
- ADE8 (phosphoribosylglycinamide formyltransferase)
- HPT1 (hypoxanthine phosphoribosyltransferase)
- APT1 (adenine phosphoribosyltransferase APT1)
- MTD1 (methylenetetrahydrofolate dehydrogenase (NAD(+)))
- AAH1 (adenine deaminase)
- SER1 (O-phospho-L-serine:2-oxoglutarate transaminase)
- AMD1 (AMP deaminase)
- GUD1 (guanine deaminase)
- ADE4 (amidophosphoribosyltransferase)
- XPT1 (xanthine phosphoribosyltransferase)
- DAL1 (allantoinase)

GO term: purine nucleobase metabolic process
The chemical reactions and pathways involving purine nucleobases, one of the two classes of nitrogen-containing ring compounds found in DNA and RNA, which include adenine and guanine.
Identifier: GO:0006144
Synonyms: purine base metabolic process; purine base metabolism
Parent terms: is a nucleobase metabolic process; is a purine-containing compound metabolic process
Child terms with annotated genes: purine nucleobase catabolic process (3); purine nucleobase biosynthetic process (10); adenine metabolic process (5); guanine metabolic process (2); hypoxanthine metabolic process (3)
